# cytosolic [4Fe-4S] assembly targeting complex

Organism: Dictyostelium discoideum
Source: Gene Ontology annotations
Aspect: cellular component
Evidence codes: IBA biological aspect of ancestor; IEA electronic annotation; ISS sequence or structural similarity

A protein complex capable of condensing two 2Fe-2S clusters into one 4Fe-4S center in the cytoplasm and nucleus. In humans it consists of MMS19, CIAO1, CIAO2A/CIAO2B, CIAO3. MMS19, CIAO1 and CIAO2A/CIAO2B form a tight 'core' complex, whereas CIAO3 is an 'external' component of this complex.

Genes annotated directly (4):
- ciao1 (WD40 repeat-containing protein): part of, IEA; IBA
- DDB_G0291149 (iron hydrogenase domain-containing protein): part of, IBA
- fam96B (DUF59 family protein): part of, ISS; IEA
- mms19 (hypothetical protein): part of, ISS; IBA

Identifier: GO:0097361
Synonyms: CIA targeting complex
Parent terms: is a intracellular protein-containing complex; is a iron-sulfur cluster assembly complex
